Pongo abelii: curated Gene Ontology annotations (part 1 of 20)
Source: UniProt-GOA
Evidence codes: IC inferred by curator; IDA direct assay; ISS sequence or structural similarity; NAS non-traceable author statement; ND no data

1-phosphatidyl-1D-myo-inositol 4,5-bisphosphate biosynthetic process (biological process, GO:1902635)
- PIP4K2C (Phosphatidylinositol 5-phosphate 4-kinase type-2 gamma): involved in, ISS

10-formyltetrahydrofolate catabolic process (biological process, GO:0009258)
- ALDH1L1 (Cytosolic 10-formyltetrahydrofolate dehydrogenase): involved in, ISS

2-oxoglutarate metabolic process (biological process, GO:0006103)
- OGDHL (2-oxoglutarate dehydrogenase-like, mitochondrial): involved in, ISS
- OGDH (2-oxoglutarate dehydrogenase complex component E1): involved in, ISS
- GOT2 (Aspartate aminotransferase, mitochondrial): involved in, ISS
- GOT1 (Aspartate aminotransferase, cytoplasmic): involved in, ISS
- IDH1 (Isocitrate dehydrogenase [NADP] cytoplasmic): involved in, ISS

7-methylguanosine mRNA capping (biological process, GO:0006370)
- CMTR1 (Cap-specific mRNA (nucleoside-2'-O-)-methyltransferase 1): involved in, ISS
- CMTR2 (Cap-specific mRNA (nucleoside-2'-O-)-methyltransferase 2): involved in, ISS
- RAMAC (RNA guanine-N7 methyltransferase activating subunit): involved in, ISS

ATP biosynthetic process (biological process, GO:0006754)
- SLC25A12 (Electrogenic aspartate/glutamate antiporter SLC25A12, mitochondrial): involved in, ISS
- COX11 (Cytochrome c oxidase assembly protein COX11, mitochondrial): involved in, ISS
- TGFB1 (Transforming growth factor beta): involved in, ISS

ATP metabolic process (biological process, GO:0046034)
- ENPP3 (Ectonucleotide pyrophosphatase/phosphodiesterase family member 3): involved in, ISS

ATP transport (biological process, GO:0015867)
- PANX1 (Pannexin-1): involved in, ISS

AV node cell to bundle of His cell communication (biological process, GO:0086067)
- CXADR (Coxsackievirus and adenovirus receptor homolog): involved in, ISS

Arp2/3 complex-mediated actin nucleation (biological process, GO:0034314)
- ACTR3 (Actin-related protein 3): involved in, ISS
- ACTR2 (Actin-related protein 2): involved in, ISS

B cell activation (biological process, GO:0042113)
- PHB2 (Prohibitin-2): involved in, ISS

B cell differentiation (biological process, GO:0030183)
- SLC25A5 (ADP/ATP translocase 2): involved in, ISS
- SLC39A7 (Zinc transporter SLC39A7): involved in, ISS
- DNAJB9 (DnaJ homolog subfamily B member 9): involved in, ISS
- DKFZp468I1913 (BCL6): involved in, ISS PMID:14647274

B cell homeostasis (biological process, GO:0001782)
- MEF2C (Myocyte-specific enhancer factor 2C): involved in, ISS

B cell proliferation (biological process, GO:0042100)
- MEF2C: involved in, ISS

B cell receptor signaling pathway (biological process, GO:0050853)
- MEF2C: involved in, ISS

BMP signaling pathway (biological process, GO:0030509)
- SMAD5 (SMAD family member 5): involved in, ISS

C-terminal protein lipidation (biological process, GO:0006501)
- ATG16L1 (Autophagy-related protein 16-1): involved in, ISS

C4-dicarboxylate transport (biological process, GO:0015740)
- UCP2 (Dicarboxylate carrier UCP2): involved in, ISS

CD4-positive, alpha-beta T cell activation (biological process, GO:0035710)
- RSAD2 (S-adenosylmethionine-dependent nucleotide dehydratase RSAD2): involved in, ISS

CD4-positive, alpha-beta T cell differentiation (biological process, GO:0043367)
- RSAD2: involved in, ISS

CDP-diacylglycerol biosynthetic process (biological process, GO:0016024)
- DKFZp459A2126 (Phosphatidate cytidylyltransferase): involved in, ISS

COPI coating of Golgi vesicle (biological process, GO:0048205)
- ARFGAP2 (ADP-ribosylation factor GTPase-activating protein 2): involved in, ISS
- ARFGAP3 (ADP-ribosylation factor GTPase-activating protein 3): involved in, ISS

COPI-coated vesicle budding (biological process, GO:0035964)
- TMED10 (Transmembrane emp24 domain-containing protein 10): involved in, ISS

COPII vesicle coat assembly (biological process, GO:0048208)
- SAR1A (Small COPII coat GTPase SAR1A): involved in, ISS

COPII-coated vesicle cargo loading (biological process, GO:0090110)
- SAR1A: involved in, ISS
- SEC23A (Protein transport protein Sec23A): involved in, ISS

CRD-mediated mRNA stabilization (biological process, GO:0070934)
- IGF2BP2 (Insulin-like growth factor 2 mRNA-binding protein 2): involved in, ISS

CTP catabolic process (biological process, GO:0006254)
- ENTPD7 (Ectonucleoside triphosphate diphosphohydrolase 7): involved in, ISS

Cdc42 protein signal transduction (biological process, GO:0032488)
- SHTN1 (Shootin-1): involved in, ISS

D-glucosamine catabolic process (biological process, GO:0006043)
- GNPDA1 (Glucosamine-6-phosphate deaminase 1): involved in, ISS

D-glucose transmembrane transport (biological process, GO:1904659)
- SLC2A9 (Solute carrier family 2, facilitated glucose transporter member 9): NOT involved in, ISS
- SLC2A3 (Solute carrier family 2, facilitated glucose transporter member 3): involved in, ISS

D-ribose catabolic process (biological process, GO:0019303)
- NUDT5 (ADP-sugar pyrophosphatase): involved in, ISS

DNA catabolic process (biological process, GO:0006308)
- NME1 (Nucleoside diphosphate kinase A): involved in, ISS

DNA damage checkpoint signaling (biological process, GO:0000077)
- CEP63 (Centrosomal protein of 63 kDa): involved in, ISS
- STK38 (Serine/threonine-protein kinase 38): involved in, ISS

DNA damage response (biological process, GO:0006974)
- CCND1 (G1/S-specific cyclin-D1): involved in, ISS
- RNF8 (E3 ubiquitin-protein ligase RNF8): involved in, ISS
- WDR48 (WD repeat-containing protein 48): involved in, ISS
- HMCES (Abasic site processing protein HMCES): involved in, ISS
- RPA1 (Replication protein A 70 kDa DNA-binding subunit): involved in, ISS
- INTS3 (Integrator complex subunit 3): involved in, ISS
- TAOK3 (Serine/threonine-protein kinase TAO3): involved in, ISS
- DCUN1D5 (DCN1-like protein 5): involved in, ISS
- CBX3 (Chromobox protein homolog 3): involved in, ISS
- KAT5 (Histone acetyltransferase KAT5): involved in, ISS
- NSMCE1 (Non-structural maintenance of chromosomes element 1 homolog): involved in, ISS
- STK38: involved in, ISS
- SLF2 (SMC5-SMC6 complex localization factor protein 2): involved in, ISS
- DKFZp468I1913: involved in, ISS PMID:15577913

DNA damage response, signal transduction by p53 class mediator (biological process, GO:0030330)
- SESN2 (Sestrin-2): involved in, ISS
- KAT5: involved in, ISS

DNA double-strand break processing (biological process, GO:0000729)
- NBN (Nibrin): involved in, ISS

DNA geometric change (biological process, GO:0032392)
- MTERF1 (Transcription termination factor 1, mitochondrial): involved in, ISS

DNA repair (biological process, GO:0006281)
- ERCC3 (General transcription and DNA repair factor IIH helicase/translocase subunit XPB): involved in, ISS
- INTS3: involved in, ISS
- FMR1 (Fragile X messenger ribonucleoprotein 1): involved in, ISS

DNA repair-dependent chromatin remodeling (biological process, GO:0140861)
- BRCC3 (Lys-63-specific deubiquitinase BRCC36): involved in, ISS
- RNF8: involved in, ISS
- BABAM1 (BRISC and BRCA1-A complex member 1): involved in, ISS

DNA replication (biological process, GO:0006260)
- RPA1: involved in, ISS
- RPA2 (Replication protein A 32 kDa subunit): involved in, ISS

DNA replication initiation (biological process, GO:0006270)
- ORC4 (Origin recognition complex subunit 4): involved in, ISS

DNA replication-dependent chromatin assembly (biological process, GO:0006335)
- RBBP4 (Histone-binding protein RBBP4): involved in, ISS

DNA topological change (biological process, GO:0006265)
- ERCC3: involved in, ISS

DNA-templated transcription (biological process, GO:0006351)
- NR4A2 (Nuclear receptor subfamily 4 group A member 2): involved in, ISS
- THAP1 (THAP domain-containing protein 1): involved in, ISS
- MLF1 (Myeloid leukemia factor 1): involved in, ISS

DNA-templated transcription termination (biological process, GO:0006353)
- PRMT5 (Protein arginine N-methyltransferase 5): involved in, ISS
- MTERF1: involved in, ISS
- SMN1 (Survival motor neuron protein): involved in, ISS

ER overload response (biological process, GO:0006983)
- TMCO1 (Calcium load-activated calcium channel): involved in, ISS

ER to Golgi ceramide transport (biological process, GO:0035621)
- CERT1 (Ceramide transfer protein): involved in, ISS

ERAD pathway (biological process, GO:0036503)
- ERLEC1 (Endoplasmic reticulum lectin 1): involved in, ISS
- HSP90B1 (Endoplasmin): involved in, ISS
- RHBDD1 (Rhomboid-related protein 4): involved in, ISS
- DNAJC10 (Endoplasmic reticulum disulfide reductase DNAJC10): involved in, ISS
- CCDC47 (PAT complex subunit CCDC47): involved in, ISS
- DERL2 (Derlin-2): involved in, ISS
- UBE2G2 (Ubiquitin-conjugating enzyme E2 G2): involved in, ISS
- UBQLN1 (Ubiquilin-1): involved in, ISS
- UBXN4 (UBX domain-containing protein 4): involved in, ISS
- DNAJB9: involved in, ISS

ERBB2 signaling pathway (biological process, GO:0038128)
- CPNE3 (Copine-3): involved in, ISS

G protein-coupled acetylcholine receptor signaling pathway (biological process, GO:0007213)
- CHRM1 (Muscarinic acetylcholine receptor): involved in, ISS (occurs in pinealocyte)
- GNA11 (Guanine nucleotide-binding protein subunit alpha): involved in, ISS (occurs in pinealocyte)
- GNA14 (Guanine nucleotide-binding protein subunit alpha): involved in, ISS (occurs in pinealocyte)

G protein-coupled dopamine receptor signaling pathway (biological process, GO:0007212)
- GNB5 (Guanine nucleotide-binding protein subunit beta-5): involved in, ISS

G protein-coupled receptor signaling pathway (biological process, GO:0007186)
- AKR1C3 (Aldo-keto reductase family 1 member C3): involved in, ISS
- ADGRB2 (Adhesion G protein-coupled receptor B2): involved in, ISS
- GNAI1 (Guanine nucleotide-binding protein G(i) subunit alpha-1): involved in, ISS
- RIC8A (Chaperone Ric-8A): involved in, ISS

G protein-coupled receptor signaling pathway, coupled to cyclic nucleotide second messenger (biological process, GO:0007187)
- ANXA1 (Annexin A1): involved in, ISS

G1/S transition of mitotic cell cycle (biological process, GO:0000082)
- PLK2 (Serine/threonine-protein kinase PLK2): involved in, ISS
- CCND1: involved in, ISS

G2/M transition of mitotic cell cycle (biological process, GO:0000086)
- BIRC5 (Baculoviral IAP repeat-containing protein 5): involved in, ISS
- CDK1 (Cyclin-dependent kinase 1): involved in, ISS

GABA shunt (biological process, GO:0006540)
- GAD1 (Glutamate decarboxylase 1): involved in, ISS

GDP-L-fucose metabolic process (biological process, GO:0046368)
- FUT8 (Alpha-(1,6)-fucosyltransferase): involved in, ISS

GMP metabolic process (biological process, GO:0046037)
- NT5C2 (Cytosolic purine 5'-nucleotidase): involved in, ISS

GPI anchor biosynthetic process (biological process, GO:0006506)
- PGAP4 (GPI-N-acetylgalactosamine transferase PGAP4): involved in, ISS
- PIGP (Phosphatidylinositol N-acetylglucosaminyltransferase subunit P): involved in, ISS
- PIGM (GPI alpha-1,4-mannosyltransferase I, catalytic subunit): involved in, ISS

GPI anchor remodelling (biological process, GO:0120574)
- MPPE1 (Metallophosphoesterase 1): involved in, ISS

GTP biosynthetic process (biological process, GO:0006183)
- NME2 (Nucleoside diphosphate kinase B): involved in, ISS

GTP metabolic process (biological process, GO:0046039)
- GTPBP1 (GTP-binding protein 1): involved in, ISS
- OPA1 (Dynamin-like GTPase OPA1, mitochondrial): involved in, ISS
- ENTPD7: involved in, ISS
- RAN (GTP-binding nuclear protein Ran): involved in, ISS

Golgi calcium ion homeostasis (biological process, GO:0032468)
- ATP2C1 (Calcium-transporting ATPase type 2C member 1): involved in, ISS

Golgi calcium ion transport (biological process, GO:0032472)
- ATP2C1: involved in, ISS

Golgi disassembly (biological process, GO:0090166)
- CDK1: involved in, ISS

Golgi organization (biological process, GO:0007030)
- RAB1B (Ras-related protein Rab-1B): involved in, ISS
- RAB29 (Ras-related protein Rab-29): involved in, ISS
- RAB2A (Ras-related protein Rab-2A): involved in, ISS
- CUL7 (Cullin-7): involved in, ISS
- ZNF501 (Zinc finger protein 501): involved in, ISS
- DYM (Dymeclin): involved in, ISS
- RAB8A (Ras-related protein Rab-8A): involved in, ISS

Golgi ribbon formation (biological process, GO:0090161)
- PRMT5: involved in, ISS
- OPTN (Optineurin): involved in, ISS
- TMED5 (Transmembrane emp24 domain-containing protein 5): involved in, ISS

Golgi to endosome transport (biological process, GO:0006895)
- RAB14 (Ras-related protein Rab-14): involved in, ISS
- KLHL20 (Kelch-like protein 20): involved in, ISS
- CORO7 (Coronin-7): involved in, ISS

Golgi to lysosome transport (biological process, GO:0090160)
- CCDC91 (Coiled-coil domain-containing protein 91): involved in, ISS

Golgi to plasma membrane protein transport (biological process, GO:0043001)
- PREPL (Prolyl endopeptidase-like): involved in, ISS
- RAB10 (Ras-related protein Rab-10): involved in, ISS

Golgi to plasma membrane transport (biological process, GO:0006893)
- TM9SF4 (Transmembrane 9 superfamily member 4): acts upstream of or within positive effect, ISS; acts upstream of positive effect, ISS
- ARL3 (ADP-ribosylation factor-like protein 3): involved in, ISS
- RAB10: involved in, ISS

HRI-mediated signaling (biological process, GO:0140468)
- EIF2S1 (Eukaryotic translation initiation factor 2 subunit 1): involved in, ISS

I-kappaB phosphorylation (biological process, GO:0007252)
- MAP3K7 (Mitogen-activated protein kinase kinase kinase 7): involved in, ISS

IMP metabolic process (biological process, GO:0046040)
- NT5C2: involved in, ISS

ITP biosynthetic process (biological process, GO:0046042)
- NME1: involved in, ISS

JNK cascade (biological process, GO:0007254)
- MAP3K13 (Mitogen-activated protein kinase kinase kinase 13): involved in, ISS
- MAP3K7: involved in, ISS

L-alanine import across plasma membrane (biological process, GO:1904273)
- SLC38A4 (Sodium-coupled neutral amino acid transporter 4): involved in, ISS

L-alanine transmembrane transport (biological process, GO:1904557)
- SLC38A4: involved in, ISS

L-arginine transmembrane transport (biological process, GO:1903826)
- SLC38A4: involved in, ISS

L-ascorbic acid transmembrane transport (biological process, GO:0015882)
- DKFZp469O1635 (Uncharacterized protein DKFZp469O1635): involved in, ISS

L-citrulline biosynthetic process (biological process, GO:0019240)
- ALDH18A1 (Delta-1-pyrroline-5-carboxylate synthase): involved in, ISS

L-cystine transport (biological process, GO:0015811)
- SLC7A11 (Cystine/glutamate transporter): involved in, ISS

L-glutamate transmembrane transport (biological process, GO:0015813)
- SLC25A12: involved in, ISS
- SLC7A11: involved in, ISS

L-glutamine import across plasma membrane (biological process, GO:1903803)
- SLC38A1 (Sodium-coupled neutral amino acid symporter 1): involved in, ISS

L-glutamine metabolic process (biological process, GO:0006541)
- UCP2: involved in, ISS

L-glutamine transport (biological process, GO:0006868)
- SLC38A7 (Sodium-coupled neutral amino acid transporter 7): involved in, ISS

L-isoleucine catabolic process (biological process, GO:0006550)
- ACADSB (Short/branched chain specific acyl-CoA dehydrogenase, mitochondrial): involved in, ISS

L-kynurenine transmembrane transport (biological process, GO:0140924)
- SLC7A11: involved in, ISS

L-leucine catabolic process (biological process, GO:0006552)
- IVD (Isovaleryl-CoA dehydrogenase, mitochondrial): involved in, ISS

L-leucine transport (biological process, GO:0015820)
- SLC6A15 (Sodium-dependent neutral amino acid transporter B(0)AT2): involved in, ISS
- SLC43A2 (Large neutral amino acids transporter small subunit 4): involved in, ISS

L-proline biosynthetic process (biological process, GO:0055129)
- PYCR1 (Pyrroline-5-carboxylate reductase 1, mitochondrial): involved in, ISS
- ALDH18A1: involved in, ISS
- PYCR2 (Pyrroline-5-carboxylate reductase 2): involved in, ISS

L-selenocysteine biosynthetic process (biological process, GO:0016260)
- SEPHS1 (Selenide, water dikinase 1): involved in, ISS

L-serine biosynthetic process (biological process, GO:0006564)
- PSPH (Phosphoserine phosphatase): involved in, ISS

L-serine metabolic process (biological process, GO:0006563)
- SHMT1 (Serine hydroxymethyltransferase, cytosolic): involved in, ISS
- PSPH: involved in, ISS

L-valine catabolic process (biological process, GO:0006574)
- HIBADH (3-hydroxyisobutyrate dehydrogenase, mitochondrial): involved in, ISS

MAPK cascade (biological process, GO:0000165)
- MEF2C: involved in, ISS

Mo-molybdopterin cofactor biosynthetic process (biological process, GO:0006777)
- MOCS2 (Molybdopterin synthase catalytic subunit): involved in, ISS

N-acetylneuraminate catabolic process (biological process, GO:0019262)
- NPL (N-acetylneuraminate lyase): involved in, ISS

N-acylphosphatidylethanolamine metabolic process (biological process, GO:0070292)
- NAPEPLD (N-acyl-phosphatidylethanolamine-hydrolyzing phospholipase D): involved in, ISS
- PLAAT3 (Phospholipase A and acyltransferase 3): involved in, ISS

N-glycan processing (biological process, GO:0006491)
- MGAT4A (Alpha-1,3-mannosyl-glycoprotein 4-beta-N-acetylglucosaminyltransferase A): involved in, ISS

N-terminal peptidyl-glycine N-myristoylation (biological process, GO:0018008)
- NMT1 (Glycylpeptide N-tetradecanoyltransferase 1): involved in, ISS

N-terminal protein amino acid acetylation (biological process, GO:0006474)
- NAA50 (N-alpha-acetyltransferase 50): involved in, ISS

NAD-cap decapping (biological process, GO:0110155)
- NUDT12 (NAD-capped RNA hydrolase NUDT12): involved in, ISS

NADPH regeneration (biological process, GO:0006740)
- ALDH1L1: involved in, ISS

Notch receptor processing, ligand-dependent (biological process, GO:0035333)
- PSEN2 (Presenilin-2): involved in, ISS

P-body assembly (biological process, GO:0033962)
- DDX6 (Probable ATP-dependent RNA helicase DDX6): involved in, ISS
- LSM14A (Protein LSM14 homolog A): involved in, ISS
- PATL1 (Protein PAT1 homolog 1): involved in, ISS

PERK-mediated unfolded protein response (biological process, GO:0036499)
- RPAP2 (Putative RNA polymerase II subunit B1 CTD phosphatase RPAP2): involved in, ISS
- EIF2S1: involved in, ISS

Peyer's patch development (biological process, GO:0048541)
- RORC (Nuclear receptor ROR-gamma): involved in, ISS

R-loop processing (biological process, GO:0062176)
- NBN: involved in, ISS
- DDX23 (Probable ATP-dependent RNA helicase DDX23): involved in, ISS

RISC complex assembly (biological process, GO:0070922)
- DHX9 (ATP-dependent RNA helicase A): involved in, ISS

RNA catabolic process (biological process, GO:0006401)
- PNPT1 (Polyribonucleotide nucleotidyltransferase 1, mitochondrial): involved in, ISS

RNA import into mitochondrion (biological process, GO:0035927)
- PNPT1: involved in, ISS

RNA methylation (biological process, GO:0001510)
- METTL14 (N(6)-adenosine-methyltransferase non-catalytic subunit METTL14): involved in, ISS
- FTSJ3 (pre-rRNA 2'-O-ribose RNA methyltransferase FTSJ3): involved in, ISS

RNA polymerase II core complex assembly (biological process, GO:1990114)
- GTF2B (Transcription initiation factor IIB): involved in, ISS

RNA polymerase II preinitiation complex assembly (biological process, GO:0051123)
- GTF2B: involved in, ISS

RNA polymerase II promoter clearance (biological process, GO:0001111)
- RPRD1A (Regulation of nuclear pre-mRNA domain-containing protein 1A): involved in, ISS
- TOX4 (TOX high mobility group box family member 4): involved in, ISS

RNA polymerase II transcription initiation surveillance (biological process, GO:0160240)
- INTS3: involved in, ISS
- INTS12 (Integrator complex subunit 12): involved in, ISS
- INTS11 (Integrator complex subunit 11): involved in, ISS

RNA processing (biological process, GO:0006396)
- FASTKD2 (FAST kinase domain-containing protein 2, mitochondrial): involved in, ISS

RNA splicing (biological process, GO:0008380)
- LUC7L3 (Luc7-like protein 3): involved in, ISS
- CCAR2 (Cell cycle and apoptosis regulator protein 2): involved in, ISS

RNA surveillance (biological process, GO:0071025)
- GTPBP1: involved in, ISS

Rac protein signal transduction (biological process, GO:0016601)
- EPS8 (Epidermal growth factor receptor kinase substrate 8): involved in, ISS

Rap protein signal transduction (biological process, GO:0032486)
- PLK2: involved in, ISS
- RAP2A (Ras-related protein Rap-2a): involved in, ISS
- RAP1B (Ras-related protein Rap-1b): involved in, ISS

Ras protein signal transduction (biological process, GO:0007265)
- PLK2: involved in, ISS
- NRAS (GTPase NRas): involved in, ISS
- SHTN1: involved in, ISS

Rho protein signal transduction (biological process, GO:0007266)
- RHOA (Transforming protein RhoA): involved in, ISS
- PHACTR4 (Phosphatase and actin regulator 4): involved in, ISS
- DKFZp468I1913: involved in, ISS PMID:15860730

Roundabout signaling pathway (biological process, GO:0035385)
- RHOA: involved in, ISS

S-adenosylmethionine biosynthetic process (biological process, GO:0006556)
- MAT2A (S-adenosylmethionine synthase isoform type-2): involved in, ISS
- MAT2B (Methionine adenosyltransferase 2 subunit beta): involved in, ISS

SCF complex assembly (biological process, GO:0010265)
- CAND1 (Cullin-associated NEDD8-dissociated protein 1): involved in, ISS

SCF-dependent proteasomal ubiquitin-dependent protein catabolic process (biological process, GO:0031146)
- SKP1 (S-phase kinase-associated protein 1): involved in, ISS
- FBXL5 (F-box/LRR-repeat protein 5): involved in, ISS
- CUL1 (Cullin-1): involved in, ISS
- FBXL2 (F-box/LRR-repeat protein 2): involved in, ISS

SREBP signaling pathway (biological process, GO:0032933)
- INSIG2 (Insulin-induced gene 2 protein): involved in, ISS

SREBP-SCAP complex retention in endoplasmic reticulum (biological process, GO:0036316)
- INSIG2: involved in, ISS

T cell activation via T cell receptor contact with antigen bound to MHC molecule on antigen presenting cell (biological process, GO:0002291)
- SEMA6D (Semaphorin-6D): involved in, ISS

T cell apoptotic process (biological process, GO:0070231)
- RIPK1 (Receptor-interacting serine/threonine-protein kinase 1): involved in, ISS
- LMBR1L (Protein LMBR1L): involved in, ISS

T cell costimulation (biological process, GO:0031295)
- CAV1 (Caveolin-1): involved in, ISS

T cell differentiation (biological process, GO:0030217)
- LMBR1L: involved in, ISS

T cell differentiation in thymus (biological process, GO:0033077)
- RIPK3 (Receptor-interacting serine/threonine-protein kinase 3): involved in, ISS
- FADD (FAS-associated death domain protein): involved in, ISS

T cell homeostasis (biological process, GO:0043029)
- RIPK3: involved in, ISS
- FADD: involved in, ISS

T cell proliferation (biological process, GO:0042098)
- LMBR1L: involved in, ISS

T cell receptor signaling pathway (biological process, GO:0050852)
- DKFZp459C1015 (Thy-1 membrane glycoprotein): involved in, ISS
- SLC39A6 (Zinc transporter ZIP6): involved in, ISS

T-helper 17 cell differentiation (biological process, GO:0072539)
- RORC: involved in, ISS

T-helper cell differentiation (biological process, GO:0042093)
- RORC: involved in, ISS

TORC2 signaling (biological process, GO:0038203)
- MAPKAP1 (Target of rapamycin complex 2 subunit MAPKAP1): involved in, ISS

U2-type prespliceosome assembly (biological process, GO:1903241)
- DDX46 (Probable ATP-dependent RNA helicase DDX46): involved in, ISS
- DDX42 (ATP-dependent RNA helicase DDX42): involved in, ISS
- HTATSF1 (17S U2 SnRNP complex component HTATSF1): involved in, ISS

UDP-N-acetylglucosamine biosynthetic process (biological process, GO:0006048)
- GNPDA1: involved in, ISS

UDP-glucuronate biosynthetic process (biological process, GO:0006065)
- UGDH (UDP-glucose 6-dehydrogenase): involved in, ISS

UMP biosynthetic process (biological process, GO:0006222)
- UMPS (Uridine 5'-monophosphate synthase): involved in, ISS

UTP catabolic process (biological process, GO:0046052)
- ENTPD7: involved in, ISS

Wnt signaling pathway (biological process, GO:0016055)
- WLS (Protein wntless homolog): involved in, ISS

[2Fe-2S] cluster assembly (biological process, GO:0044571)
- NFS1 (Cysteine desulfurase): involved in, ISS

[4Fe-4S] cluster assembly (biological process, GO:0044572)
- NFS1: involved in, ISS

absorption of visible light (biological process, GO:0016038)
- RHO (Rhodopsin): involved in, ISS

acetyl-CoA catabolic process (biological process, GO:0046356)
- NME1: involved in, ISS

acetylcholine transport (biological process, GO:0015870)
- SLC22A2 (Solute carrier family 22 member 2): involved in, ISS

acrosome assembly (biological process, GO:0001675)
- RFX2 (DNA-binding protein RFX2): involved in, ISS

actin crosslink formation (biological process, GO:0051764)
- EPS8: involved in, ISS

actin cytoskeleton organization (biological process, GO:0030036)
- RAP2A: involved in, ISS
- CXADR: involved in, ISS
- NUAK2 (NUAK family SNF1-like kinase 2): involved in, ISS
- MKLN1 (Muskelin): involved in, ISS
- ANXA1: involved in, ISS
- RHOA: involved in, ISS
- ATP2C1: involved in, ISS
- PHACTR4: involved in, ISS
- WASF1 (Actin-binding protein WASF1): involved in, ISS
- DKFZp468I1913: involved in, ISS PMID:15860730
- DMTN (Dematin): involved in, ISS

actin filament bundle assembly (biological process, GO:0051017)
- EPS8: involved in, ISS
- DMTN: involved in, ISS

actin filament bundle retrograde transport (biological process, GO:0061573)
- SHTN1: involved in, ISS

actin filament organization (biological process, GO:0007015)
- RUFY3 (Protein RUFY3): involved in, ISS

actin filament polymerization (biological process, GO:0030041)
- MSRB1 (Methionine-R-sulfoxide reductase B1): involved in, ISS
- CORO7: involved in, ISS
- DKFZp469O1525 (Gelsolin): involved in, ISS

actin filament severing (biological process, GO:0051014)
- DKFZp469O1525: involved in, ISS

actin polymerization-dependent cell motility (biological process, GO:0070358)
- EPS8: involved in, ISS

activation of Janus kinase activity (biological process, GO:0042976)
- JAK2 (Tyrosine-protein kinase JAK2): involved in, ISS

activation of innate immune response (biological process, GO:0002218)
- TRIM5 (Tripartite motif-containing protein 5): involved in, ISS

activation of plasma proteins involved in acute inflammatory response (biological process, GO:0002541)
- DKFZp469A0126 (Tissue factor): involved in, ISS

activation of protein kinase B activity (biological process, GO:0032148)
- FGF1 (Fibroblast growth factor 1): involved in, ISS
- ITGB1BP1 (Integrin beta-1-binding protein 1): involved in, ISS

activation of protein kinase activity (biological process, GO:0032147)
- STRADA (STE20-related kinase adapter protein alpha): involved in, ISS

activin receptor signaling pathway (biological process, GO:0032924)
- TGFBR1 (TGF-beta receptor type-1): involved in, ISS

adaptive thermogenesis (biological process, GO:1990845)
- SLC25A5: involved in, ISS

adenosine catabolic process (biological process, GO:0006154)
- ADA2 (Adenosine deaminase 2): involved in, ISS

adenosine metabolic process (biological process, GO:0046085)
- ACP3 (acid phosphatase): involved in, ISS

adenylate cyclase-activating G protein-coupled receptor signaling pathway (biological process, GO:0007189)
- PTH1R (Parathyroid hormone/parathyroid hormone-related peptide receptor): involved in, ISS

adenylate cyclase-inhibiting G protein-coupled glutamate receptor signaling pathway (biological process, GO:0007196)
- GRM7 (Metabotropic glutamate receptor 7): involved in, ISS

adenylate cyclase-modulating G protein-coupled receptor signaling pathway (biological process, GO:0007188)
- GNAI1: involved in, ISS
- PTH1R: involved in, ISS

adipose tissue development (biological process, GO:0060612)
- RORC: involved in, ISS

adrenergic receptor signaling pathway (biological process, GO:0071875)
- ZDHHC21 (Palmitoyltransferase ZDHHC21): involved in, ISS

adult locomotory behavior (biological process, GO:0008344)
- PUM1 (Pumilio homolog 1): involved in, ISS

aerobic respiration (biological process, GO:0009060)
- MDH2 (Malate dehydrogenase, mitochondrial): involved in, ISS
- BLOC1S1 (Biogenesis of lysosome-related organelles complex 1 subunit 1): involved in, ISS
- MTFR1 (Mitochondrial fission regulator 1): involved in, ISS

aggrephagy (biological process, GO:0035973)
- SQSTM1 (Sequestosome-1): involved in, ISS
- UBQLN1: involved in, ISS

alanyl-tRNA aminoacylation (biological process, GO:0006419)
- AARS1 (Alanine--tRNA ligase, cytoplasmic): involved in, ISS

alcohol metabolic process (biological process, GO:0006066)
- ADH1A (Alcohol dehydrogenase 1A): involved in, ISS

aldehyde catabolic process (biological process, GO:0046185)
- ALDH2 (Aldehyde dehydrogenase, mitochondrial): involved in, ISS

aldehyde metabolic process (biological process, GO:0006081)
- ALDH9A1 (4-trimethylaminobutyraldehyde dehydrogenase): involved in, ISS

alpha-ketoglutarate transport (biological process, GO:0015742)
- SLC22A6 (Solute carrier family 22 member 6): involved in, ISS
- SLC22A7 (Solute carrier family 22 member 7): involved in, ISS

alternative mRNA splicing, via spliceosome (biological process, GO:0000380)
- DDX5 (Probable ATP-dependent RNA helicase DDX5): involved in, ISS
- DHX9: involved in, ISS

amine metabolic process (biological process, GO:0009308)
- AOC3 (Amine oxidase [copper-containing] 3): involved in, ISS
- INMT (Indolethylamine N-methyltransferase): involved in, ISS

amino acid import (biological process, GO:0043090)
- SLC38A1: involved in, ISS

ammonium transmembrane transport (biological process, GO:0072488)
- RHCG (Ammonium transporter Rh type C): involved in, ISS
- AQP1 (Aquaporin-1): involved in, ISS

amyloid fibril formation (biological process, GO:1990000)
- RIPK1: involved in, ISS (happens during necroptotic process)
- RIPK3: involved in, ISS (happens during necroptotic process)

amyloid precursor protein metabolic process (biological process, GO:0042982)
- PSEN1 (Presenilin-1): involved in, ISS
- NSG1 (Neuronal vesicle trafficking-associated protein 1): involved in, ISS

amyloid-beta formation (biological process, GO:0034205)
- PSEN2: involved in, ISS
- PSEN1: involved in, ISS

amyloid-beta metabolic process (biological process, GO:0050435)
- MME (Neprilysin): involved in, ISS

anaphase-promoting complex-dependent catabolic process (biological process, GO:0031145)
- ANAPC16 (Anaphase-promoting complex subunit 16): involved in, ISS
- ANAPC5 (Anaphase-promoting complex subunit 5): involved in, ISS
- ANAPC11 (Anaphase-promoting complex subunit 11): involved in, ISS
- ANAPC4 (Anaphase-promoting complex subunit 4): involved in, ISS
- ANAPC13 (Anaphase-promoting complex subunit 13): involved in, ISS
- CDC26 (Anaphase-promoting complex subunit CDC26): involved in, ISS
